# Athyreosis ORPHA:95713

Organism: Homo sapiens
Source: Enrichr library Orphanet Augmented 2021
Set type: genes associated with a disease
Resource: http://www.orphadata.org/

Genes (105):
ACTBL2, ADGRF1, AHNAK2, ALDH3A1, ANXA8L1, ARHGEF28, BICC1, BMPR1B, BPIFA2, BTC, C11orf16, CAV1, CAV2, CCNO, CD109, CFAP43, CHST3, CIMIP6, CPA4, CXCL17, CYP24A1, DIO2, DMRT3, DMRTA2, DNAH11,
DNAH5, DUOXA1, EGFR, EYA4, F3, FBXW10B, FGFBP1, FHAD1, FLG, FOXC1, FOXE1, FOXF2, FOXQ1, FZD6, GLIS3, GPRASP3P1, GPRC5A, GXYLT2, HOXD10, HOXD11, HOXD13, HOXD8, HOXD9, HRH1, HRNR,
HSPA4L, IGFN1, IRX3, ITGA2, ITGA3, KCNIP3, KRT17, LAMA3, LAMB3, LAMC2, LRRC8E, LRRIQ1, LY6K, MCIDAS, MECOM, MET, MOK, MSLN, MSLNL, MUC16, MYH16, NEK10, NKX2-1, NKX2-5, NPHP1,
ODAD2, OSMR, PAX8, PAX9, PITX1, PLCE1, PPARG, PRKAA2, PTHLH, PTPN14, PTPN3, RAET1E, RAET1G, RASSF9, ROS1, RP1, S100A2, SCEL, SFTA3, SH3RF2, SIM2, SIX1, SIX2, SLC26A4, TFAP2A,
TMPRSS11D, TNC, TSHR, WNT7B, WWTR1
